Curated Gene Ontology annotations of one organism
Evidence codes: EXP inferred from experiment

short-chain fatty acyl-CoA dehydrogenase activity (molecular function, GO:0016937)
- Q06319 (Acyl-CoA dehydrogenase, short-chain specific): enables, EXP PMID:8399220

Organism: Megasphaera elsdenii
